GO term: L-hydroxyproline transmembrane transporter activity
Species: Macaca mulatta
Database: Gene Ontology annotations
Description: Enables the transfer of L-hydroxyproline from one side of a membrane to the other.
Identifier: GO:0034590
Parent terms: is a L-amino acid transmembrane transporter activity; is a modified amino acid transmembrane transporter activity
Aspect: molecular function
Evidence codes: IEA electronic annotation

Genes annotated directly (1):
- SLC1A4 (solute carrier family 1 member 4): enables, IEA
